Disease: restless legs syndrome
Species: Homo sapiens
Database: Rat Genome Database disease ontology annotations
Description: A central nervous system disease characterized by throbbing, pulling creeping or other unpleasant sensations in the legs and the irresistible urge to move them.
Identifier: DOID:0050425
Synonyms: Ekbom syndrome; hereditary acromelalgia; PERIODIC LIMB MOVEMENTS IN SLEEP; Restless Legs; Restless Leg Syndrome; WED
Parent terms: is a syndrome; is a Intrinsic Sleep Disorders; is a Parasomnias
Evidence codes: EXP inferred from experiment; IAGP association of genotype and phenotype; IDA direct assay; IEP expression pattern; ISO sequence orthology; ISS sequence or structural similarity

Genes annotated directly (18):
- SCN10A (sodium voltage-gated channel alpha subunit 10): IAGP from ClinVar PMID:25741868
- BTBD9 (BTB domain containing 9): EXP from CTD PMID:17637780; ISS from MouseDO
- GABRR3 (gamma-aminobutyric acid type A receptor subunit rho3): IAGP from ClinVar
- POMC (proopiomelanocortin): EXP from CTD PMID:18464280
- KCNQ3 (potassium voltage-gated channel subfamily Q member 3): IAGP from ClinVar PMID:28492532
- CNP (2',3'-cyclic nucleotide 3' phosphodiesterase): IEP PMID:21570342
- CYP27A1 (cytochrome P450 family 27 subfamily A member 1): IAGP from ClinVar PMID:17697869
- PTPRD (protein tyrosine phosphatase receptor type D): EXP from CTD PMID:18660810; ISO PMID:36053904 | treatment, ISO PMID:37633178
- MEIS1 (Meis homeobox 1): EXP from CTD PMID:17637780; ISS from MouseDO
- DRD3 (dopamine receptor D3): ISS from MouseDO
- ZBTB18 (zinc finger and BTB domain containing 18): IAGP from ClinVar
- TF (transferrin): EXP from CTD PMID:16930377; IDA PMID:23369046
- TGFB2 (transforming growth factor beta 2): IAGP from ClinVar PMID:25046559
- HNF1A (HNF1 homeobox A): IAGP from ClinVar PMID:25741868
- LDLR (low density lipoprotein receptor): IAGP from ClinVar PMID:25741868
- GJB4 (gap junction protein beta 4): IAGP from ClinVar PMID:25741868
- POLR3A (RNA polymerase III subunit A): IAGP from ClinVar PMID:21855841; IAGP from ClinVar PMID:25741868
- SLC11A2 (solute carrier family 11 member 2): IEP PMID:21710629
